# Neurodevelopmental delay

Organism: Homo sapiens
Source: Enrichr library DisGeNET
Set type: genes associated with a disease
Resource: https://www.disgenet.org

Genes (10):
DLD, STXBP1, GABRG2, SCN9A, PCDH19, SCN2A, SCN1B, DDOST, GABRA1, SCN1A
